Organism: Bos taurus
Source: Gene Ontology annotations
Aspect: biological process
Evidence codes: IMP mutant phenotype

Genes annotated directly (1):
- DRD2 (dopamine receptor D2): involved in, IMP PMID:23164222

GO term: negative regulation of prolactin secretion
Any process that stops, prevents or reduces the frequency, rate or extent of prolactin secretion.
Identifier: GO:1902721
Synonyms: down regulation of prolactin secretion; down-regulation of prolactin secretion; downregulation of prolactin secretion
Parent terms: is a negative regulation of protein secretion; is a negative regulation of peptide hormone secretion
Regulates: negatively regulates prolactin secretion
